Organism: Homo sapiens
Source: Gene Ontology annotations
Aspect: cellular component
Evidence codes: IBA biological aspect of ancestor; IDA direct assay; IEA electronic annotation; IMP mutant phenotype; ISS sequence or structural similarity; NAS non-traceable author statement

Genes annotated directly (17):
- B2M (beta-2-microglobulin): part of, IBA
- CD74 (CD74 molecule): part of, ISS; IEA
- HLA-DMA: part of, IDA PMID:22247549; IDA PMID:22733780; IDA PMID:7606781; IEA; 1 more
- HLA-DMB: part of, IDA PMID:22247549; IDA PMID:22733780; IDA PMID:7606781; IEA; 1 more
- HLA-DOA: part of, IDA PMID:22733780; IEA; IBA
- HLA-DOB: part of, IDA PMID:22733780; IEA; IBA
- HLA-DPA1: part of, IDA PMID:20356827; IEA; IBA
- HLA-DPB1: part of, IDA PMID:20356827; IEA; IBA
- HLA-DQA1: part of, IEA; IBA; ISS PMID:20356827
- HLA-DQA2: part of, IEA; IBA
- HLA-DQB1: part of, IEA; IBA; ISS PMID:20356827
- HLA-DQB2: part of, NAS PMID:2564844; IEA; IBA
- HLA-DRA: part of, IDA PMID:1448172; IDA PMID:21502329; IDA PMID:22733780; IDA PMID:7477400; 4 more
- HLA-DRB1: part of, IDA PMID:1448172; IDA PMID:21502329; IDA PMID:22733780; IDA PMID:7477400; 4 more
- HLA-DRB3: part of, IEA; IBA; ISS PMID:20356827
- HLA-DRB4: part of, IEA; IBA
- HLA-DRB5: part of, IEA; IBA; ISS PMID:20356827

GO term: MHC class II protein complex
A transmembrane protein complex composed of an MHC class II alpha and MHC class II beta chain, and with or without a bound peptide or polysaccharide antigen.
Identifier: GO:0042613
Parent terms: is a MHC protein complex
